Abnormal lower-limb metaphysis morphology
Homo sapiens, Human Phenotype Ontology gene annotations

Identifier: HP:0006490
Synonyms: Abnormality of lower-limb metaphyses; Abnormality of the wide portion of the lower-limb bone
Parent terms: is a Abnormal metaphysis morphology; is a Abnormality of the lower limb
Child terms with annotated genes: Abnormal femoral metaphysis morphology (24); Abnormal tibial metaphysis morphology (4)

Genes with this phenotype in their diseases (1):
- PHEX (phosphate regulating endopeptidase X-linked): X-linked hypophosphatemia (ORPHA:89936, very frequent)

Further genes annotated to more specific terms (25):
- AIFM1 (apoptosis inducing factor mitochondria associated 1)
- BMP1 (bone morphogenetic protein 1)
- CFAP410 (cilia and flagella associated protein 410)
- CHEK2 (checkpoint kinase 2)
- COL10A1 (collagen type X alpha 1 chain)
- COL11A2 (collagen type XI alpha 2 chain)
- COL2A1 (collagen type II alpha 1 chain)
- COMP (cartilage oligomeric matrix protein)
- CSPP1 (centrosome and spindle pole associated protein 1)
- DNAJC21 (DnaJ heat shock protein family (Hsp40) member C21)
- EZH2 (enhancer of zeste 2 polycomb repressive complex 2 subunit)
- FGFR3 (fibroblast growth factor receptor 3)
- GINS3 (GINS complex subunit 3)
- GNPNAT1 (glucosamine-phosphate N-acetyltransferase 1)
- KIAA0586 (KIAA0586)
- PAM16 (presequence translocase associated motor 16)
- RASA1 (RAS p21 protein activator 1)
- RB1 (RB transcriptional corepressor 1)
- SBDS (SBDS ribosome maturation factor)
- SETBP1 (SET binding protein 1)
- SRP54 (signal recognition particle 54)
- TP53 (tumor protein p53)
- TRIP11 (thyroid hormone receptor interactor 11)
- TRPV4 (transient receptor potential cation channel subfamily V member 4)
- UFSP2 (UFM1 specific peptidase 2)
